GPR142 (Homo sapiens): relations recorded in MSigDB transcription factor motif sets

GPR142 has its expression controlled by FOXF2; FOXI1; FOXJ1.